Organism: Homo sapiens
Source: miEAA, GO Annotations indirect mature

microRNAs (52):
hsa-miR-4747-5p, hsa-miR-4298, hsa-miR-676-3p, hsa-miR-4725-3p, hsa-miR-552-3p, hsa-miR-6822-5p, hsa-miR-8062, hsa-miR-766-5p, hsa-miR-6811-5p, hsa-miR-24-3p, hsa-miR-4795-5p, hsa-miR-1286, hsa-miR-3173-3p, hsa-miR-4257, hsa-miR-6891-5p, hsa-miR-6783-5p, hsa-miR-6823-5p, hsa-miR-191-5p, hsa-miR-128-3p, hsa-miR-3915, hsa-miR-5692a, hsa-miR-4533, hsa-miR-216a-3p, hsa-miR-1302, hsa-miR-4735-5p,
hsa-miR-6733-3p, hsa-miR-4722-5p, hsa-miR-6768-3p, hsa-miR-6847-5p, hsa-miR-4271, hsa-miR-4518, hsa-miR-4710, hsa-miR-6780b-5p, hsa-miR-3681-3p, hsa-miR-4284, hsa-miR-125a-3p, hsa-miR-6511b-5p, hsa-miR-3934-3p, hsa-miR-455-3p, hsa-miR-4753-5p, hsa-miR-1236-3p, hsa-miR-873-5p, hsa-miR-4648, hsa-miR-1266-5p, hsa-miR-2355-3p, hsa-miR-576-5p, hsa-miR-5196-5p, hsa-miR-3928-3p, hsa-miR-4755-3p, hsa-miR-296-3p,
hsa-miR-6750-5p, hsa-miR-6758-5p

microRNA set: steryl-beta-glucosidase activity (GO:0050295)
